microRNA set: prostate gland development
Species: Homo sapiens
Database: miEAA, miRPathDB GO Biological process mature

microRNAs (23):
- hsa-miR-10b-5p
- hsa-miR-133b
- hsa-miR-138-5p
- hsa-miR-182-5p
- hsa-miR-200a-5p
- hsa-miR-200c-3p
- hsa-miR-206
- hsa-miR-22-3p
- hsa-miR-23a-3p
- hsa-miR-27a-3p
- hsa-miR-29b-3p
- hsa-miR-34a-5p
- hsa-miR-429
- hsa-miR-4667-5p
- hsa-miR-4700-5p
- hsa-miR-488-5p
- hsa-miR-548ac
- hsa-miR-548bb-3p
- hsa-miR-548d-3p
- hsa-miR-548h-3p
- hsa-miR-548z
- hsa-miR-6826-5p
- hsa-miR-8089
